Phenotype: increased circulating glutathione reductase level
Species: Rattus norvegicus
Database: Rat Genome Database, Mammalian Phenotype annotations
Description: increase in the amount of the enzyme that catalyzes the oxidation of glutathione to glutathione disulfide in the presence of NADP+ in the blood, plasma, or serum
Identifier: MP:0014890
Synonyms: increased circulating glutathione-disulfide reductase level; increased circulating GR level; increased circulating GSR level
Parent terms: is a increased glutathione reductase level; is a abnormal circulating glutathione reductase level

Genes whose perturbation gives this phenotype (1):
- Gja8 (gap junction protein, alpha 8): PMID:27871290
